Organism: Candida parapsilosis CDC317
Source: Gene Ontology annotations
Aspect: molecular function
Evidence codes: IEA electronic annotation

Genes annotated directly (1):
- CPAR2_300350 (uncharacterized protein): enables, IEA

GO term: ferrous iron binding
Binding to a ferrous iron ion, Fe(II).
Identifier: GO:0008198
Parent terms: is a iron ion binding
